regulation of transforming growth factor beta receptor signaling pathway
Sus scrofa, Gene Ontology annotations

Any process that modulates the frequency, rate or extent of activity of any TGF-beta receptor signaling pathway.

Identifier: GO:0017015
Synonyms: regulation of TGF-beta receptor signaling pathway; regulation of TGFbeta receptor signaling pathway; regulation of transforming growth factor beta receptor signalling pathway
Parent terms: is a regulation of transmembrane receptor protein serine/threonine kinase signaling pathway; is a regulation of cellular response to transforming growth factor beta stimulus
Regulates: regulates transforming growth factor beta receptor signaling pathway
Child terms with annotated genes: positive regulation of transforming growth factor beta receptor signaling pathway (16); negative regulation of transforming growth factor beta receptor signaling pathway (40)
Aspect: biological process
Evidence codes: IBA biological aspect of ancestor; IEA electronic annotation

Genes annotated directly: involved in, IEA (11):
- LATS2 (large tumor suppressor kinase 2)
- SMAD2 (SMAD family member 2)
- SMAD7 (SMAD family member 7)
- IL17F (interleukin 17F)
- ENG (endoglin)
- ITGA3 (integrin subunit alpha 3)
- PALS1 (protein associated with LIN7 1, MAGUK p55 family member)
- LATS1 (large tumor suppressor kinase 1)
- TRIM33 (tripartite motif containing 33)
- ZNF703 (zinc finger protein 703)
- SOX11 (SRY-box transcription factor 11)

Genes annotated directly: involved in, IBA (4):
- GLG1 (golgi glycoprotein 1)
- NREP (neuronal regeneration related protein)
- TGFBR3 (transforming growth factor beta receptor 3)
- TGFBR3L (transforming growth factor beta receptor 3 like)

Further genes annotated to more specific terms (55):
ADAM17, ADAMTSL2, ASPN, BAMBI, BCL9L, CD109, CDKN1C, CIDEA, CILP, CREBBP, EMILIN1, EP300, FAM89B, FBN1, FBN2, FERMT1, FLCN, GIPC1, HIPK2, HTRA3, IL17RD, ING2, INTS9, LDLRAD4, LOC100520248,
MEN1, MYOCD, NKX2-1, NRROS, OVOL2, PMEPA1, PRDM16, SDCBP, SKI, SKIL, SKOR2, SMAD4, SMAD6, SMURF2, SNW1, SNX6, SPRED1, SPRED2, SPRY1, SPRY2, STK11, STRAP, STUB1, THBS1, USP15,
VASN, WFIKKN1, WFIKKN2, ZBTB7A, ZNF451
